Hypoglycemic coma
Homo sapiens, Human Phenotype Ontology gene annotations

Coma induced by low blood sugar.

Identifier: HP:0001325
Synonyms: Coma caused by low blood sugar; Coma, hypoglycemic; Hypoglycaemic coma; Loss of consciousness due to hypoglycemia
Parent terms: is a Coma

Genes with this phenotype in their diseases (22):
- ABCC8 (ATP binding cassette subfamily C member 8): hyperinsulinemic hypoglycemia, familial, 1 (OMIM:256450); Autosomal dominant hyperinsulinism due to SUR1 deficiency (ORPHA:276575, occasional)
- AKT2 (AKT serine/threonine kinase 2): Hypoinsulinemic hypoglycemia and body hemihypertrophy (ORPHA:293964, very frequent)
- ETFA (electron transfer flavoprotein subunit alpha): multiple acyl-CoA dehydrogenase deficiency (OMIM:231680)
- ETFB (electron transfer flavoprotein subunit beta): multiple acyl-CoA dehydrogenase deficiency (OMIM:231680)
- ETFDH (electron transfer flavoprotein dehydrogenase): multiple acyl-CoA dehydrogenase deficiency (OMIM:231680)
- GCK (glucokinase): hyperinsulinemic hypoglycemia, familial, 3 (OMIM:602485)
- GLUD1 (glutamate dehydrogenase 1): hyperinsulinism-hyperammonemia syndrome (OMIM:606762)
- HADH (hydroxyacyl-CoA dehydrogenase): hyperinsulinemic hypoglycemia, familial, 4 (OMIM:609975)
- HMGCL (3-hydroxy-3-methylglutaryl-CoA lyase): 3-hydroxy-3-methylglutaric aciduria (ORPHA:20, very rare)
- HMGCS2 (3-hydroxy-3-methylglutaryl-CoA synthase 2): 3-hydroxy-3-methylglutaryl-CoA synthase deficiency (OMIM:605911, 1/1)
- HNF1A (HNF1 homeobox A): Hyperinsulinism due to HNF1A deficiency (ORPHA:324575, occasional)
- INSR (insulin receptor): hyperinsulinism due to INSR deficiency (OMIM:609968, 8/10)
- KCNJ11 (potassium inwardly rectifying channel subfamily J member 11): Autosomal dominant hyperinsulinism due to Kir6.2 deficiency (ORPHA:276580, occasional)
- MC2R (melanocortin 2 receptor): Familial glucocorticoid deficiency (ORPHA:361, very rare)
- MRAP (melanocortin 2 receptor accessory protein): Familial glucocorticoid deficiency (ORPHA:361, very rare)
- NFKB2 (nuclear factor kappa B subunit 2): Deficiency in anterior pituitary function-variable immunodeficiency syndrome (ORPHA:293978, very frequent)
- NNT (nicotinamide nucleotide transhydrogenase): Familial glucocorticoid deficiency (ORPHA:361, very rare); glucocorticoid deficiency 4 (OMIM:614736, occasional)
- PCK1 (phosphoenolpyruvate carboxykinase 1): Phosphoenolpyruvate carboxykinase deficiency (ORPHA:2880, occasional)
- PCK2 (phosphoenolpyruvate carboxykinase 2, mitochondrial): Phosphoenolpyruvate carboxykinase deficiency (ORPHA:2880, occasional)
- STAR (steroidogenic acute regulatory protein): Familial glucocorticoid deficiency (ORPHA:361, very rare)
- TXNRD2 (thioredoxin reductase 2): Familial glucocorticoid deficiency (ORPHA:361, very rare)
- UCP2 (uncoupling protein 2): Hyperinsulinism due to UCP2 deficiency (ORPHA:276556, occasional)
